# GDP phosphatase activity

Organism: Candida dubliniensis CD36
Source: Gene Ontology annotations
Aspect: molecular function
Evidence codes: IEA electronic annotation

Catalysis of the reaction: GDP + H2O = GMP + phosphate.

Genes annotated directly (1):
- CD36_45750 (apyrase): enables, IEA

Identifier: GO:0004382
Synonyms: guanosine diphosphatase activity; guanosine-diphosphatase activity
Parent terms: is a nucleoside diphosphate phosphatase activity
